# galactose binding

Organism: Mus musculus
Source: Gene Ontology annotations
Aspect: molecular function
Evidence codes: IDA direct assay; IEA electronic annotation; ISO sequence orthology; NAS non-traceable author statement

Binding to aldohexose galactose (galacto-hexose), a common constituent of many oligo- and polysaccharides.

Genes annotated directly (5):
- Galk1 (galactokinase 1): enables, ISO; IEA
- Mbl2 (mannose-binding lectin (protein C) 2): enables, ISO; IEA
- Clec4f (C-type lectin domain family 4, member f): enables, IDA PMID:23762286
- Lgals1 (lectin, galactose binding, soluble 1): enables, NAS PMID:3020551
- Eng (endoglin): enables, IEA; ISO

Identifier: GO:0005534
Parent terms: is a monosaccharide binding
